# medroxyprogesterone

Organism: Homo sapiens
Source: DSigDB
Evidence: PubChem bioassay activity

Targets (5):
- AR (androgen receptor): Ratio Potency (uM) 0.000785827 uM; Potency 0.0015 uM; Potency 0.0668 uM
- CFTR (CF transmembrane conductance regulator)
- CHRM4 (cholinergic receptor muscarinic 4)
- NR3C1 (nuclear receptor subfamily 3 group C member 1): Potency 0.0849 uM; Ratio Potency (uM) 0.124545 uM
- TDP1 (tyrosyl-DNA phosphodiesterase 1): Potency 29.0929 uM
